Organism: Homo sapiens
Source: CellMarker 2.0
Tissue: Embryo
Condition: normal

Marker genes (1):
- HLA-G (major histocompatibility complex, class I, G): experiment (PMID 33731924)

Cell type: Extravillous trophoblast cell, Embryo
Cell Ontology: CL:0008036
Papers: Blastocyst-like structures generated from human pluripotent stem cells. Nature 2021 (PMID 33731924)
